GO term: positive regulation of chemokine (C-X-C motif) ligand 2 production
Species: Homo sapiens
Database: Gene Ontology annotations
Description: Any process that activates or increases the frequency, rate or extent of chemokine (C-X-C motif) ligand 2 production.
Identifier: GO:2000343
Synonyms: positive regulation of CCL2 secretion; positive regulation of CXCL2 production; positive regulation of MIP-2 production; positive regulation of MIP2 production; positive regulation of SCYB2 production
Parent terms: is a positive regulation of chemokine production; is a regulation of chemokine (C-X-C motif) ligand 2 production
Regulates: positively regulates chemokine (C-X-C motif) ligand 2 production
Aspect: biological process
Evidence codes: IBA biological aspect of ancestor; IDA direct assay; IEA electronic annotation; IMP mutant phenotype; ISS sequence or structural similarity

Genes annotated directly (10):
- CD74 (CD74 molecule): involved in, ISS; IEA
- DEFB124 (defensin beta 124): involved in, IDA PMID:24955228
- HMGB1 (high mobility group box 1): involved in, IDA PMID:26961863
- LPL (lipoprotein lipase): involved in, ISS (occurs in macrophage); IEA
- MIF (macrophage migration inhibitory factor): involved in, IEA
- POSTN (periostin): involved in, IEA
- TGFB1 (transforming growth factor beta 1): involved in, IMP (part of cellular response to low-density lipoprotein particle stimulus; occurs in endothelial cell of umbilical vein; part of positive regulation of inflammatory response) PMID:32141990
- TIRAP (TIR domain containing adaptor protein): involved in, ISS; IBA
- TLR4 (toll like receptor 4): involved in, IMP (occurs in macrophage derived foam cell) PMID:21329689
- TNF (tumor necrosis factor): involved in, IDA PMID:20551324
